# isolated micronodular adrenocortical disease

Organism: Homo sapiens
Source: GenCC gene-disease validity submissions

Genes (2):
- PDE11A (phosphodiesterase 11A): supportive (autosomal dominant, Orphanet) PMID:35992106
- PDE8B (phosphodiesterase 8B): supportive (autosomal dominant, Orphanet) PMID:35992106

Identifier: MONDO:0958263
